# positive regulation of protein serine/threonine kinase activity

Organism: Mus musculus
Source: Gene Ontology annotations
Aspect: biological process
Evidence codes: IDA direct assay; IMP mutant phenotype; ISO sequence orthology; ISS sequence or structural similarity

Any process that increases the rate, frequency, or extent of protein serine/threonine kinase activity.

Genes annotated directly (10):
- C1qtnf9 (C1q and tumor necrosis factor related protein 9): acts upstream of or within, IDA (occurs in skeletal muscle tissue; has input PR:000049963; has input PR:000049971; has output PR:000049962; has output PR:000049968) PMID:23842676; ISO PMID:23842676
- Cib1 (calcium and integrin binding 1): involved in, IMP PMID:17975111
- Etaa1 (Ewing tumor-associated antigen 1): involved in, ISS; ISO
- Ezh2 (enhancer of zeste 2 polycomb repressive complex 2 subunit): involved in, ISS; ISO
- Higd1a (HIG1 domain family, member 1A): acts upstream of or within, IMP PMID:25683712
- Hmga2 (high mobility group AT-hook 2): involved in, ISS (has input DNA-dependent protein kinase complex; part of regulation of double-strand break repair via nonhomologous end joining); ISO
- Ip6k2 (inositol hexaphosphate kinase 2): acts upstream of or within, ISO (has input Nolc1; has input Csnk2a1) PMID:24657168
- Rhoa (ras homolog family member A): involved in, ISS; ISO
- Syap1 (synapse associated protein 1): involved in, IMP PMID:23300339; ISO
- Tead1 (TEA domain family member 1): acts upstream of or within, IDA (positively regulates protein serine/threonine kinase activity; has input Gsk3b) PMID:18978355; IDA (positively regulates protein serine/threonine kinase activity; has input Gsk3a) PMID:18978355

Genes annotated directly: involved in, ISO (9):
- Igtp (interferon gamma induced GTPase)
- Ltf (lactotransferrin)
- Irgm1 (immunity-related GTPase family M member 1)
- Irgm2 (immunity-related GTPase family M member 2)
- Map2k2 (mitogen-activated protein kinase kinase 2)
- Map2k1 (mitogen-activated protein kinase kinase 1)
- Pdcd10 (programmed cell death 10)
- Pim1 (Pim1, proto-oncogene, serine/threonine kinase)
- Hsp90ab1 (heat shock protein 90 alpha (cytosolic), class B member 1)

Further genes annotated to more specific terms (85):
Fgfr1 Map3k4 Src Syk Axin1 Csk Fgf2 Mst1r Gpr39 Map3k10 Tnf Tlr6 Fcer1a Tirap Spdye4a Cripto Cdkn1b Magi3 Spatc1l Map2k6 Cemip Ptk2b Pdgfb Ptprc Ager
Map3k11 Map3k7 Prkcd Pik3r5 Tiam1 Fzd4 Pik3r6 Arhgef5 Wnt5a Ighe Il1rn Fgd4 Gab1 Agt Ccny Fgd2 Stil Ror2 Sirt1 Ilk Fgf18 Il1b Fzd8 Htr2a Erbb2
Pik3cg Pdgfrb Sash1 Taok3 Tpd52l1 Adcy10 Spdya Cdc6 Vangl2 Cdk5rap1 Map3k5 Kras Rapgef2 Kitl Mapk8ip3 Ajuba Psen1 Map3k1 Ceacam1 Rasgrp1 Akap13 Flt1 Fgf1 Psmd10 Maged1
Fzd5 Iqgap1 Nox4 P2rx7 Map4k2 Kit Nek10 Tab1 Zeb2 Traf2

Identifier: GO:0071902
Parent terms: is a positive regulation of protein kinase activity; is a regulation of protein serine/threonine kinase activity
Child terms with annotated genes: positive regulation of MAP kinase activity (73); positive regulation of cyclin-dependent protein serine/threonine kinase activity (9); positive regulation of protein kinase C activity (4); positive regulation of cAMP-dependent protein kinase activity (4)
